GO term: nonhomologous end joining complex
Species: Rattus norvegicus
Database: Gene Ontology annotations
Description: A protein complex that plays a role in DNA double-strand break repair via nonhomologous end joining. Such complexes typically contain a specialized DNA ligase (e.g. Lig4 in eukaryotes) and one or more proteins that bind to DNA ends.
Identifier: GO:0070419
Synonyms: NHEJ complex; non-homologous end joining complex
Parent terms: is a intracellular protein-containing complex; is a DNA repair complex
Child terms with annotated genes: DNA-dependent protein kinase-DNA ligase 4 complex (6); DNA ligase IV complex (3)
Aspect: cellular component
Evidence codes: IBA biological aspect of ancestor; IEA electronic annotation; ISO sequence orthology; ISS sequence or structural similarity

Genes annotated directly (8):
- Xrcc4 (X-ray repair cross complementing 4): part of, IEA; ISO
- Nhej1 (nonhomologous end-joining factor 1): part of, ISS; ISO
- Dclre1c (DNA cross-link repair 1C): part of, ISS; IBA; ISO
- Prkdc (protein kinase, DNA-activated, catalytic subunit): part of, ISO
- Paxx (PAXX, non-homologous end joining factor): part of, IEA; ISO
- Lig4 (DNA ligase 4): part of, ISO
- Xrcc6 (X-ray repair cross complementing 6): part of, IEA; ISO
- Xrcc5 (X-ray repair cross complementing 5): part of, ISO
